Fallopian Tube Carcinoma
Homo sapiens, DisGeNET, all sources

UMLS: C0238122
Class: Neoplastic Process

Score 0.1 to 0.3 (3):
ATM, BRCA1, BRCA2

Score below 0.1, mostly text-mined (15):
ERBB2 TP53 MUC16 BARD1 CCNE1 CDKN1B EGFR IDO1 MMP9 MRC1 NF2 RAD51D CIB1 PSMC3IP DNAI7
